Overview of nanoparticle effects
Homo sapiens, miEAA, miRPathDB WikiPathways mature

microRNAs (28):
hsa-miR-1-3p hsa-miR-124-3p hsa-miR-125a-5p hsa-miR-125b-5p hsa-miR-135a-5p hsa-miR-138-5p hsa-miR-143-3p hsa-miR-146a-5p hsa-miR-146b-5p hsa-miR-148a-3p hsa-miR-15b-5p hsa-miR-181a-5p hsa-miR-199a-5p hsa-miR-200b-3p hsa-miR-200c-3p hsa-miR-203a-3p hsa-miR-29a-3p hsa-miR-29b-3p hsa-miR-29c-3p hsa-miR-365a-3p hsa-miR-4446-3p hsa-miR-451a hsa-miR-497-5p hsa-miR-503-5p hsa-miR-7-5p
hsa-miR-708-5p hsa-miR-7976 hsa-miR-9-5p
